m-AAA complex
Schizosaccharomyces pombe, Gene Ontology annotations

Protease complex of the mitochondrial inner membrane that is involved in mitochondrial protein turnover and in processing of proteins imported into mitochondria.

Identifier: GO:0005745
Parent terms: is a inner mitochondrial membrane protein complex; is a peptidase complex
Aspect: cellular component
Evidence codes: IBA biological aspect of ancestor

Genes annotated directly (1):
- yta12 (m-AAA protease Yta12): part of, IBA
